Gene list: phosphotyrosine binding
Species: Homo sapiens
Database: Harmonizome dataset GO Molecular Function Annotations 2015
Description: Interacting selectively and non-covalently with a phosphorylated tyrosine residue within a protein. (Gene Ontology, GO_0001784)
Link: http://amigo.geneontology.org/amigo/term/GO:0001784
Set type: molecular function

Genes (13):
CBL, CBLB, CBLC, FGR, GRB2, LDLRAP1, MAPK1, MAPK3, PTPN3, PTPN5, PTPN6, SAMSN1, ZAP70
